Relations of Homo sapiens BRD1 in curated interaction databases, through Pathway Commons

BRD1 interacts with ABCA8 (BioGRID) [PMID 31753913]; ACOT8 (BioGRID) [PMID 31753913]; AFG2A (BioGRID) [PMID 31753913]; AFG2B (BioGRID) [PMID 31753913]; AFG3L2 (BioGRID) [PMID 31753913]; AKAP8 (BioGRID) [PMID 31753913]; AKAP8L (BioGRID) [PMID 31753913]; AMBRA1 (BioGRID) [PMID 31753913]; ANAPC1 (BioGRID) [PMID 31753913]; ANAPC4 (BioGRID) [PMID 31753913]; ANAPC5 (BioGRID) [PMID 31753913]; ANAPC7 (BioGRID) [PMID 31753913]; ANKRD28 (BioGRID) [PMID 31753913]; APP (BioGRID) [PMID 31753913]; ARAF (BioGRID) [PMID 31753913]; ARHGEF40 (BioGRID) [PMID 31753913]; ARMC6 (BioGRID) [PMID 31753913]; ASCC3 (BioGRID) [PMID 31753913]; ASS1 (BioGRID) [PMID 31753913]; ASXL2 (BioGRID) [PMID 24981860, 31753913]; ATAD3C (IntAct/BioGRID) [PMID 24981860]; ATP5PD (IntAct/BioGRID) [PMID 30021884]; ATXN1 (BioGRID) [PMID 31753913]; AURKB (BioGRID) [PMID 31753913]; BAG2 (BioGRID) [PMID 31753913].
BRD1 interacts with BCKDHA (BioGRID) [PMID 31753913]; BCKDHB (BioGRID) [PMID 31753913]; BCL11B (BioGRID) [PMID 31753913]; BCOR (BioGRID) [PMID 31753913]; BIRC2 (BioGRID) [PMID 31753913]; BRCA1 (BioGRID) [PMID 31753913]; BRPF1 (BioGRID) [PMID 24981860]; BRPF3 (BioGRID) [PMID 24981860, 31753913, 33961781]; C11orf16 (BioGRID) [PMID 31753913]; C16orf96 (BioGRID) [PMID 31753913]; C1QBP (IntAct/BioGRID) [PMID 27142060]; C5orf15 (BioGRID) [PMID 31753913]; CALML6 (BioGRID) [PMID 31753913]; CALU (BioGRID) [PMID 31753913]; CASP8 (BioGRID) [PMID 32296183]; CBX1 (IntAct/BioGRID) [PMID 26496610]; CBX3 (BioGRID) [PMID 34079125]; CDC16 (BioGRID) [PMID 31753913]; CDC23 (BioGRID) [PMID 31753913]; CDC27 (BioGRID) [PMID 31753913]; CDC42EP1 (BioGRID) [PMID 31753913]; CDKAL1 (BioGRID) [PMID 31753913]; CEP126 (IntAct/BioGRID/HPRD) [PMID 16169070]; CEP70 (IntAct/BioGRID) [PMID 32296183]; CHAF1B (BioGRID) [PMID 31753913].
BRD1 interacts with CHD3 (BioGRID) [PMID 27142060]; CHD4 (BioGRID) [PMID 27142060, 28977666]; CHD5 (BioGRID) [PMID 27142060]; CIAO1 (BioGRID) [PMID 31753913]; CIRBP (IntAct/BioGRID) [PMID 24981860]; CLMP (BioGRID) [PMID 31753913]; CLPX (BioGRID) [PMID 31753913]; CLTC (IntAct/BioGRID) [PMID 27142060]; CNBP (IntAct/BioGRID) [PMID 24981860]; CNTROB (IntAct/BioGRID) [PMID 26496610]; COQ8A (BioGRID) [PMID 31753913]; COQ8B (BioGRID) [PMID 31753913]; CPNE7 (BioGRID) [PMID 33961781]; CTCF (BioGRID) [PMID 31753913]; CUL7 (BioGRID) [PMID 31753913]; DBT (BioGRID) [PMID 31753913]; DCAF1 (BioGRID) [PMID 31753913]; DCAF7 (BioGRID) [PMID 31753913]; DCAF8 (BioGRID) [PMID 31753913]; DDX24 (BioGRID) [PMID 31753913]; DDX47 (BioGRID) [PMID 31753913]; DGKE (BioGRID) [PMID 31753913]; DHRS7B (BioGRID) [PMID 31753913]; DICER1 (BioGRID) [PMID 31753913]; DIMT1 (BioGRID) [PMID 31753913].
BRD1 interacts with DISC1 (IntAct/BioGRID) [PMID 32296183]; DNAJA1 (BioGRID) [PMID 31753913]; DNAJA3 (BioGRID) [PMID 31753913]; DNAJB11 (BioGRID) [PMID 31753913]; DNAJB6 (BioGRID) [PMID 31753913]; DNAJC10 (BioGRID) [PMID 31753913]; DNMT1 (IntAct/BioGRID) [PMID 27142060]; DPF1 (BioGRID) [PMID 31753913]; DPM1 (BioGRID) [PMID 31753913]; DPY30 (IntAct/BioGRID) [PMID 24981860]; DRG1 (IntAct/BioGRID) [PMID 27142060, 31753913]; EARS2 (BioGRID) [PMID 31753913]; EIF3I (IntAct/BioGRID) [PMID 27142060]; ERF (BioGRID) [PMID 31753913]; FASTKD5 (BioGRID) [PMID 31753913]; FBL (BioGRID) [PMID 31753913]; FBLL1 (BioGRID) [PMID 31753913]; FBN2 (BioGRID) [PMID 31753913]; FEZ1 (BioGRID/HPRD) [PMID 16484223]; FEZ2 (BioGRID) [PMID 16484223]; FHL3 (BioGRID) [PMID 31753913]; FKBP8 (BioGRID) [PMID 31753913]; FOXP1 (BioGRID) [PMID 31753913]; FOXP4 (BioGRID) [PMID 31753913]; GALK1 (BioGRID) [PMID 31753913].
BRD1 interacts with GARRE1 (BioGRID) [PMID 31753913]; GAS6 (BioGRID) [PMID 31753913]; GCAT (BioGRID) [PMID 31753913]; GCDH (BioGRID) [PMID 31753913]; GID8 (IntAct/BioGRID) [PMID 24981860]; GLI3 (BioGRID) [PMID 31753913]; GNL3 (BioGRID) [PMID 31753913]; GNL3L (BioGRID) [PMID 31753913]; H2AX (BioGRID) [PMID 20224553]; H2BC10 (IntAct/BioGRID) [PMID 25281560, 34079125]; H2BC17 (BioGRID) [PMID 24981860]; H2BC21 (BioGRID) [PMID 35271311]; H2BC4 (IntAct/BioGRID) [PMID 25281560, 34079125]; H2BC6 (IntAct/BioGRID) [PMID 25281560, 34079125]; H2BC7 (IntAct/BioGRID) [PMID 25281560, 34079125]; H2BC8 (IntAct/BioGRID) [PMID 25281560, 34079125]; H3-3A (BioGRID) [PMID 21880731, 27142060, 36089195]; H3-3B (BioGRID) [PMID 21880731, 27142060, 36089195]; H3-4 (BioGRID) [PMID 27142060]; H3C1 (IntAct/BioGRID) [PMID 25281560, 27142060, 36089195]; H3C10 (IntAct/BioGRID) [PMID 25281560, 27142060, 36089195]; H3C11 (IntAct/BioGRID) [PMID 25281560, 27142060, 36089195]; H3C12 (IntAct/BioGRID) [PMID 25281560, 27142060, 36089195]; H3C13 (BioGRID) [PMID 21720545]; H3C14 (BioGRID) [PMID 21720545].
BRD1 interacts with H3C15 (BioGRID) [PMID 21720545]; H3C2 (IntAct/BioGRID) [PMID 25281560, 27142060, 36089195]; H3C3 (IntAct/BioGRID) [PMID 25281560, 27142060, 36089195]; H3C4 (IntAct/BioGRID) [PMID 25281560, 27142060, 36089195]; H3C6 (IntAct/BioGRID) [PMID 25281560, 27142060, 36089195]; H3C7 (IntAct/BioGRID) [PMID 25281560, 27142060, 36089195]; H3C8 (IntAct/BioGRID) [PMID 25281560, 27142060, 36089195]; HAX1 (BioGRID) [PMID 31753913]; HDAC6 (BioGRID) [PMID 31753913]; HECTD3 (BioGRID) [PMID 31753913, 33961781]; HIC2 (BioGRID) [PMID 31753913]; HLCS (BioGRID) [PMID 31753913]; HMBOX1 (IntAct/BioGRID) [PMID 32296183]; HMGN5 (BioGRID) [PMID 35271311]; HSD11B1 (BioGRID) [PMID 31753913]; IDH3B (BioGRID) [PMID 31753913]; IFI16 (BioGRID) [PMID 25693804]; IGF2BP2 (BioGRID) [PMID 31753913]; ILVBL (BioGRID) [PMID 31753913]; ING4 (IntAct/BioGRID) [PMID 24981860, 26496610, 27142060, 31753913, 33961781]; ING5 (IntAct/BioGRID) [PMID 16387653, 24981860, 27142060, 31753913, 33961781]; INTS11 (BioGRID) [PMID 31753913]; IRAK1 (BioGRID) [PMID 31753913]; JADE1 (BioGRID) [PMID 24981860]; JADE2 (BioGRID) [PMID 24981860].
BRD1 interacts with JADE3 (BioGRID) [PMID 24981860]; JPH1 (BioGRID) [PMID 31753913]; KAT5 (BioGRID) [PMID 31753913, 33961781]; KAT6A (BioGRID) [PMID 24981860, 31753913]; KAT6B (IntAct/BioGRID) [PMID 24981860, 31753913, 33961781]; KAT7 (IntAct/BioGRID) [PMID 24981860, 27142060, 27270040, 28514442, 31753913, 33961781]; KDF1 (BioGRID) [PMID 32239614]; KMT5B (IntAct/BioGRID) [PMID 27142060]; KPNA1 (IntAct/BioGRID) [PMID 27142060]; KPNA2 (IntAct/BioGRID) [PMID 27142060]; KSR1 (BioGRID) [PMID 31753913]; LDLR (BioGRID) [PMID 31753913]; LGALS3BP (BioGRID) [PMID 31753913]; LIMA1 (BioGRID) [PMID 33961781]; LPCAT1 (BioGRID) [PMID 31753913]; LRP1 (BioGRID) [PMID 31753913]; LRP2 (BioGRID) [PMID 31753913]; LRP4 (BioGRID) [PMID 31753913]; LRRC41 (BioGRID) [PMID 31753913]; LTN1 (BioGRID) [PMID 31753913]; LYAR (IntAct/BioGRID) [PMID 27142060]; MAGEA11 (IntAct/BioGRID) [PMID 32296183]; MAIP1 (BioGRID) [PMID 31753913]; MALT1 (BioGRID) [PMID 31753913]; MAP1A (BioGRID) [PMID 31753913].
BRD1 interacts with MAP2K7 (BioGRID) [PMID 31753913]; MAP7D1 (BioGRID) [PMID 31753913]; MAPRE1 (BioGRID) [PMID 35271311]; MAZ (BioGRID) [PMID 31753913]; MCC (IntAct/BioGRID) [PMID 31753913, 32296183, 33961781]; MCM3AP (BioGRID) [PMID 31753913]; MDM2 (BioGRID) [PMID 31753913]; MEAF6 (IntAct/BioGRID) [PMID 24981860, 27142060, 31753913, 33961781]; METTL13 (BioGRID) [PMID 31753913]; MIS18BP1 (BioGRID) [PMID 27270040]; MLKL (BioGRID) [PMID 31753913]; MRE11 (IntAct/BioGRID) [PMID 24981860]; MRPS14 (IntAct/BioGRID) [PMID 27142060]; MRPS34 (BioGRID) [PMID 27142060]; MSI1 (BioGRID) [PMID 31753913]; MTCL2 (BioGRID) [PMID 31753913]; MTIF2 (BioGRID) [PMID 31753913]; MTO1 (BioGRID) [PMID 31753913]; MTPAP (BioGRID) [PMID 31753913]; MTR (BioGRID) [PMID 31753913]; MYCBP (IntAct/BioGRID) [PMID 24981860]; MYEF2 (BioGRID) [PMID 31753913]; MYH6 (IntAct/BioGRID) [PMID 26496610]; NAP1L4 (IntAct/BioGRID) [PMID 27142060]; NCOR2 (BioGRID) [PMID 31753913].
BRD1 interacts with NPM1 (IntAct/BioGRID) [PMID 27142060]; NSUN2 (IntAct/BioGRID) [PMID 27142060]; NT5DC2 (BioGRID) [PMID 31753913]; NUFIP1 (BioGRID) [PMID 31753913]; NUMA1 (BioGRID) [PMID 35271311]; NUP188 (BioGRID) [PMID 31753913]; P3H3 (BioGRID) [PMID 31753913]; P3H4 (BioGRID) [PMID 31753913]; PANK4 (BioGRID) [PMID 31753913]; PARS2 (BioGRID) [PMID 31753913]; PAX5 (BioGRID) [PMID 31753913]; PBRM1 (IntAct/BioGRID) [PMID 27142060]; PCID2 (BioGRID) [PMID 31753913]; PCM1 (BioGRID) [PMID 31753913]; PDZRN3 (BioGRID) [PMID 31753913]; PELO (BioGRID) [PMID 31753913]; PEX1 (BioGRID) [PMID 31753913]; PEX6 (BioGRID) [PMID 31753913]; PHB2 (IntAct/BioGRID) [PMID 27142060]; PICK1 (IntAct/BioGRID) [PMID 32296183]; PJA2 (BioGRID) [PMID 31753913]; PLEKHA4 (BioGRID) [PMID 31091453]; PML (BioGRID) [PMID 31753913]; PNMA2 (BioGRID) [PMID 31753913]; PNPLA6 (BioGRID) [PMID 31753913].
BRD1 interacts with POLD1 (BioGRID) [PMID 31753913]; POLR2A (BioGRID) [PMID 31753913]; POLR2B (BioGRID) [PMID 31753913]; POLR2C (BioGRID) [PMID 31753913]; POLR2E (BioGRID) [PMID 31753913]; POLRMT (BioGRID) [PMID 31753913]; PPP2R5A (BioGRID) [PMID 31753913]; PPP2R5E (BioGRID) [PMID 31753913]; PPP5C (IntAct/BioGRID) [PMID 24981860]; PRKD2 (BioGRID) [PMID 31753913]; PSMB2 (IntAct) [PMID 27142060]; QSER1 (IntAct/BioGRID) [PMID 27142060]; QSOX2 (BioGRID) [PMID 31753913]; QTRT2 (BioGRID) [PMID 31753913]; RAD50 (IntAct/BioGRID) [PMID 24981860]; RAF1 (BioGRID) [PMID 31753913]; RALY (BioGRID) [PMID 31753913]; RANBP9 (BioGRID) [PMID 31753913]; RARA (BioGRID) [PMID 27142060]; RARS2 (BioGRID) [PMID 31753913]; RCN1 (BioGRID) [PMID 31753913]; RCN2 (BioGRID) [PMID 31753913]; RET (BioGRID) [PMID 31753913]; RIC8A (BioGRID) [PMID 31753913]; RICTOR (BioGRID) [PMID 31753913].
BRD1 interacts with RNH1 (BioGRID) [PMID 31753913]; RPAP2 (BioGRID) [PMID 31753913]; RPL10 (IntAct/BioGRID) [PMID 26496610]; RPL22L1 (IntAct/BioGRID) [PMID 27142060]; RPL26L1 (BioGRID) [PMID 33961781]; RPS11 (BioGRID) [PMID 35271311]; RPTOR (BioGRID) [PMID 31753913]; RUBCN (IntAct/BioGRID) [PMID 32296183]; S100A4 (IntAct/BioGRID) [PMID 26496610]; SALL2 (BioGRID) [PMID 31753913]; SCEL (BioGRID) [PMID 31753913]; SCML1 (BioGRID) [PMID 31753913]; SCO1 (BioGRID) [PMID 31753913]; SCO2 (BioGRID) [PMID 31753913]; SCRIB (BioGRID) [PMID 31753913]; SDF4 (BioGRID) [PMID 31753913]; SFXN2 (BioGRID) [PMID 31753913]; SIRPB1 (BioGRID) [PMID 31753913]; SIRT1 (BioGRID) [PMID 31753913]; SKIC2 (BioGRID) [PMID 31753913]; SKIC3 (BioGRID) [PMID 31753913]; SKP1 (BioGRID) [PMID 31753913]; SLC25A22 (BioGRID) [PMID 31753913]; SLC39A7 (BioGRID) [PMID 31753913]; SLFN11 (BioGRID) [PMID 31753913].
BRD1 interacts with SPTLC1 (BioGRID) [PMID 31753913]; SQOR (BioGRID) [PMID 31753913]; SQSTM1 (BioGRID) [PMID 31753913]; SS18L1 (IntAct/BioGRID) [PMID 20211142]; STK39 (BioGRID) [PMID 31753913]; SUCLG1 (BioGRID) [PMID 31753913]; SULF2 (BioGRID) [PMID 31753913, 33961781]; SUN2 (BioGRID) [PMID 31753913]; SV2A (BioGRID) [PMID 31753913]; TAL1 (BioGRID) [PMID 16407974]; TARBP2 (BioGRID) [PMID 31753913]; TBK1 (BioGRID) [PMID 31753913]; TCF12 (BioGRID) [PMID 31753913]; TCP11L1 (BioGRID) [PMID 31753913]; TDRKH (BioGRID) [PMID 31753913]; TELO2 (BioGRID) [PMID 31753913]; TES (BioGRID) [PMID 31753913]; TFIP11 (IntAct/BioGRID) [PMID 32296183]; TIMM50 (BioGRID) [PMID 31753913]; TMPO (IntAct/BioGRID) [PMID 26496610]; TMX3 (BioGRID) [PMID 31753913]; TOR1AIP2 (BioGRID) [PMID 31753913]; TP53 (IntAct/BioGRID) [PMID 24981860, 31753913]; TRABD (BioGRID) [PMID 31753913]; TRAF2 (BioGRID) [PMID 31753913].
BRD1 interacts with TRAF3IP1 (IntAct) [PMID 31413325]; TRAFD1 (BioGRID) [PMID 31753913]; TRIM25 (BioGRID) [PMID 29117863]; TRIM33 (BioGRID) [PMID 31753913]; TRIP13 (BioGRID) [PMID 31753913]; TRIP6 (BioGRID) [PMID 31753913]; TRMT2A (BioGRID) [PMID 31753913]; TSPYL2 (BioGRID) [PMID 31753913]; TTC39A (BioGRID) [PMID 31753913]; TUBG1 (BioGRID) [PMID 31753913]; TUBGCP3 (BioGRID) [PMID 31753913]; TUBGCP6 (BioGRID) [PMID 31753913]; TYK2 (BioGRID) [PMID 31753913]; UBR5 (BioGRID) [PMID 31753913]; UCK2 (BioGRID) [PMID 31753913]; USP11 (BioGRID) [PMID 31753913]; USP34 (BioGRID) [PMID 31753913]; UTP25 (IntAct) [PMID 27142060]; VIM (IntAct/BioGRID/HPRD) [PMID 16169070]; VIRMA (BioGRID) [PMID 29507755]; VPS4A (BioGRID) [PMID 31753913]; VPS50 (BioGRID) [PMID 31753913]; VPS52 (BioGRID) [PMID 31753913]; VWA8 (BioGRID) [PMID 31753913]; WDR26 (BioGRID) [PMID 31753913].
BRD1 interacts with WDR37 (BioGRID) [PMID 31753913]; WDR7 (IntAct) [PMID 27142060]; WDTC1 (BioGRID) [PMID 31753913]; WRNIP1 (BioGRID) [PMID 31753913]; YBEY (BioGRID) [PMID 31753913]; YME1L1 (BioGRID) [PMID 31753913]; YWHAB (IntAct/BioGRID) [PMID 27142060, 36931259]; YWHAE (IntAct/BioGRID) [PMID 24981860, 27142060, 31753913, 36931259]; YWHAG (IntAct/BioGRID) [PMID 24981860, 27142060, 28514442, 33961781, 36931259]; YWHAH (IntAct/BioGRID) [PMID 27142060, 31753913, 36931259]; YWHAQ (IntAct/BioGRID) [PMID 36931259]; YWHAZ (IntAct/BioGRID) [PMID 27142060, 36931259]; YY1 (BioGRID) [PMID 31753913]; ZBTB10 (BioGRID) [PMID 31753913]; ZBTB2 (BioGRID) [PMID 33301849]; ZBTB21 (BioGRID) [PMID 31753913]; ZBTB33 (BioGRID) [PMID 31753913]; ZBTB9 (BioGRID) [PMID 31753913]; ZC3H15 (IntAct/BioGRID) [PMID 27142060, 31753913]; ZC3H18 (BioGRID) [PMID 31753913]; ZFHX4 (BioGRID) [PMID 31753913]; ZMYM3 (BioGRID) [PMID 31753913]; ZNF146 (BioGRID) [PMID 31753913]; ZNF148 (BioGRID) [PMID 31753913]; ZNF226 (IntAct) [PMID 27142060].
BRD1 interacts with ZNF281 (BioGRID) [PMID 31753913]; ZNF316 (BioGRID) [PMID 31753913]; ZNF330 (BioGRID) [PMID 34079125]; ZNF460 (BioGRID) [PMID 31753913]; ZNF461 (BioGRID) [PMID 31753913]; ZNF512B (BIND/IntAct/BioGRID) [PMID 15231748]; ZNF526 (BioGRID) [PMID 31753913]; ZNF574 (BioGRID) [PMID 31753913]; ZNF579 (BioGRID) [PMID 31753913]; ZNF629 (BioGRID) [PMID 31753913]; ZNF687 (BioGRID) [PMID 31753913]; ZNF711 (BioGRID) [PMID 31753913]; ZNF768 (BioGRID) [PMID 31753913]; ZRANB1 (IntAct/BioGRID) [PMID 32296183]; ZZEF1 (BioGRID) [PMID 31753913, 33961781].
BRD1 is in a complex with ING5 (IntAct/CORUM) [PMID 14681455, 16387653, 18794358, 24633655]; KAT6A (IntAct/CORUM) [PMID 14681455, 16387653, 18794358, 24633655]; KAT6B (IntAct/CORUM) [PMID 14681455, 16387653, 18794358]; MEAF6 (IntAct/CORUM) [PMID 14681455, 16387653, 18794358, 24633655].